Organism: Homo sapiens
Source: Harmonizome dataset Allen Brain Atlas Prenatal Human Brain Tissue Gene Expression Profiles
Set type: tissue
Association: gene-tissue associations by differential expression of gene across tissues
Measurement: gene expression by microarray

High expression (665):
PRUNE1, ZNF485, RUNX1T1, TMEM43, RRP1, LRRC3C, SAFB2, BRPF3, ING2, ZNF669, HDGFL2, GPRIN3, LMX1B, MOCS3, EIF4A2, USF1, DISP1, SPRED2, SIRT6, NAAA, CSNK1G1, PCDHB10, IPCEF1, ZNF534, LINC01556,
KNOP1, TSFM, WDPCP, HSP90AB1, TMEM240, LOC100268168, NOL7, ZNF121, CPVL, CHST15, RRN3P1, QTMAN, CD1D, KLHL32, B3GNT2, TTLL2, MYLIP, WBP11P1, LOC145783, NKRF, FAABTP, ARFGAP3, LRCH1, TERT, LGALS9B,
SLC35B4, DHX35, AMDHD2, ZNF560, HS3ST2, RALB, DIP2C, PIGG, NEO1, OTUD4, NUDC, NSDHL, KIR2DL1, MAGEA1, PCDHB15, A4GNT, PAPOLG, ARMH4, ZNF599, GNAQ, KRTAP12-4, DBR1, PPM1G, ST7-OT3, IL12RB2,
BCAP29, CDC123, DNAJA3, MTMR3, ABRACL, BICRAL, GPRASP3, KLHL14, RUVBL1, RPUSD4, CLEC2A, FAM50B, PSMC5, GNRHR2, DTD2, REV1, ZNF821, HNRNPH1, SELENOS, POU2AF2, FNDC8, FASTKD5, NUBPL, DUOXA2, LCN9,
UBE2QL1, AKT3, PTP4A2, IGHMBP2, APTX, GTF3C4, SPANXN4, ZNF740, PA2G4, GTF2A1, CRISPLD2, MS4A13, SNX16, GRHL2, EID1, MYO9A, NPTX1, AKAP13, AIMP2, DSPP, TDRD3, THOC3, TAS2R45, ARF6, MACROD1,
ACTL10, DYNC2I1, ARMC5, ZNF200, DDX55, PCSK7, SLC22A25, CTCF, CCNF, ARIH2, ARFGAP2, IFT52, OR5T2, PGBD1, FSCN2, RBM48, PRICKLE1, FOXG1, BCL11A, RBM5, IER3IP1, RAC1, CADM4, SF3B2, DCAF4L2,
ST6GAL1, ABHD6, TCP1, FAM171A1, PTP4A1, ENOPH1, FAM186B, CSGALNACT2, CEP104, YY1, PIK3CB, ZNF587, SRGAP1, DNAL4, RAB1A, TCP1P3, ODF2L, ZNF8, MTG2, MTMR12, MTNR1A, NDRG1, MTRES1, CDHR3, WHR1,
CNTD1, LILRA4, LINC01061, PANK4, KCNU1, ALKBH8, SLC25A26, HNRNPA2B1, DUSP11, LPL, PPP1R9B, C4orf36, KLRK1, JADE1, MCTS1, RBM19, MAP3K21, UBE2J2, UPF2, ARHGAP15, FER, TRNAU1AP, UTP6, TUT7, FERMT2,
UBTF, OR5M8, LOC100286895, TMPRSS13, PPHLN1, PPP1R2, LGALSL, OCA2, DOP1B, TIGAR, SBNO1, TMEM51-AS1, SERPINB2, ZNF396, ARCN1, SLC26A6, ESX1, FAM135A, ECHDC3, SANBR, COG5, IDI2, JMJD7, ATP6V1B2, STC2,
CLDN17, ETV3, PAFAH1B2, VPS53, DNM3, CCDC137, SLN, ZDHHC9, EBAG9, EDC3, MUM1, ACE2, LONRF2, GARIN1A, NSMCE3, NFATC2IP, ACTR10, YARS1, SPACA1, CLK2, FBH1, SERPINI1, GGH, PSMC1P9, NME8,
SUMO1P1, SERPINB13, ZNF791, SLBP, FRK, ANKMY2, OR52E2, SGPP1, TRIM63, PHF3, NMT2, ARHGAP8, CXCR5, ATF4, TEC, SAMHD1, KMT5C, UTP3, RIOK1, CYTIP, HAUS7, PANK2, FSD1L, DCC, STXBP1,
TUT1, KIAA1586, VMA22, IL1RAPL2, LEO1, PCYOX1, LOC387820, MVD, SERBP1, KAZN, CAP2, NICN1, C3orf62, NFIX, ZRANB1, SRP54, WDR17, EML1, ABRAXAS2, SSBP3, METTL3, NPVF, SCAPER, GRID2IP, NCOA6,
SLC26A4-AS1, SPPL3, OSBPL6, UNC5C, TMEM186, KLHL1, LOC100129321, BAIAP2-DT, YWHAEP5, SPOP, PPIEL, SLC9A1, UXS1, TM2D3, P2RY11, ZMYND8, XDH, HMGB1P16, MAGI2, USP10, OSTN, PAK5, LYPD4, RNF113B, ASAH1,
GPR37, ATXN7L1, FAM217A, TBC1D25, SOX5, CHFR, NEU1, TM4SF4, ZMYM6, KRTAP5-6, ZNF385B, ADORA1, NAV2, WDSUB1, RAB28, GTF2E2, LOC283788, SLC35A3, OR10G3, USP29, LOC100132319, LINC00474, OR1G1, MSGN1, SGMS1,
ERICH3, NIN, WNT5B, SNW1, TERF2, CICP22, MORN3, GPATCH1, SPTBN1, YY1P2, ADTRP, KLHL23, CHAC2, PNPLA3, SIGLEC5, FRMD3, CAMK4, MYL2, SLC31A2, SLC25A12, MALSU1, OTOA, CHERP, RBM24, LOC729317,
FHL2, ITGB1BP1, NFKB2, RPS6KA3, ZNF623, SMNDC1, GIT2, MOSMO, DNAJC7, CRK, EIF4ENIF1, LOC100288929, CFHR5, HMGB1P1, LUC7L, DDX24, TRIB1, HDIP1, GRM3, IL19, WAS, OR6N2, KLF10, CABYR, ERICH1,
REG1CP, KRT8P41, BUD31, UTY, EXOC3, TSPO, PDIK1L, ZNF564, FAM20C, DRC2, SUMO1, KLHL22, SARS1, CMIP, UBN1, ATN1, WBP2NL, TWNK, ATP6V1E1, EPHA6, TCP10L, FAAP24, ZNF705D, ANKRD18A, SMIM11,
PTPRK, HMGB1, INKA1, YLPM1, BACE2, ADAT2, CEP135, ZBTB6, GPR82, KANSL2, ZGPAT, DCAF8, CDH3, SDHB, EXD2, PRPF3, NXPE1, KMT5B, SSX2IP, PDCD5, SYCE1, MSL3, GOLGA3, LOC100418883, ZNF622,
TENT4B, LRRC2, GRB2, DST, ZNF184, LOC388248, PRICKLE2, SPAM1, MRTFA, RAB7A, NKPD1, ZNF589, IER5, OTULINL, SLITRK5, UBE2E1, TRPV5, PSG11, LETMD1, WDR4, GRIP1, AFF3, LASP1, OR5AC2, HYMAI,
PIK3IP1, MTA1, IGFBP2, ZNF705A, SLC25A17, PNMA1, APOA5, NLRP2, CHMP4B, NELL2, GPR22, PAPPA2, PPFIBP1, EFL1, GGA2, ACTR3B, FBXW10B, PSMD9, CATSPERG, PMM2, EID2, SCO1, RGS7BP, PCDHGB2, TCF21,
TMEM38B, TAS2R7, PACS1, WDR19, LIN54, PINX1, PTGR2, MGAT2, SPIN1, NDFIP1, MED10, CTAGE10P, EPS15L1, NOAZFP, FHL3, AICDA, PEX5, CNOT9, LRRC4, FOXI2, ZC3H18, LINC00900, KHDRBS3, ITSN1, ICOS,
GARS1, RCBTB1, GBP2, NFYA, ZNF570, POLR2B, RTN1, LINC01011, TRIM65, HERC1, LOC646050, RAB23, PSMD6, EARS2, CALCOCO1, GABARAPL2, C11orf96, FBXO45, ZNF792, PPP2R5D, RBP3, FKBP4, MTMR6, PICALM, HOXB6,
BTBD1, NUDT10, OR13F1, AACS, IER5L, DLST, TAS2R8, THUMPD1, SERINC3, CLN8, CNBD1, COMMD2, N4BP3, HMGCLL1, RBFA, CDKL2, BNIP3L, ADCY3, HNRNPR, SLC35E1, BIVM, SATB1, RAD23A, NECAB1, THEMIS,
ZFP30, TMEM50A, PWWP2A, FBXW2, HEATR1, B4GALT4, STK4, ANKZF1, WFDC21P, TTC5, TNR, SNX9, SDHAP1, C1QBP, DCTN2, GRXCR2, NUP42, IARS1, STARD13, FIP1L1, ATP2B2, CEP295, RSPH9, PACC1, ALG2,
LDB2, GABRA4, ZNF607, DDX5, MAPK9, WASF1, MSTO1, PGS1, ARHGEF2, TRIM39, FAM47A, C9orf78, CYP4B1, PHTF2, LOC401357, CIRBP-AS1, VTA1, LARP4B, CBS, CTNND2, GMEB1, ITPRID1, FABP3, GLRX2, RASL10A,
SQLE, ZNF33B, HLA-DQA2, CCSAP, IMP3, POM121B, FAHD1, ARHGAP44, MGLL, LRRC43, HOXB7, ZNF605, SETD1B, NUDT3, LOC100128416, TAB3, ERCC3, ZNF277, APBB1, C1QL4, TAOK1, PSMB5, CCDC62, TMEM150C, SEC24D,
ATPAF1, PIAS4, RGS13, PSMD7, MAN2B2, ABI2, SETD6, PTPRA, ISG20L2, FAM225A, TECPR2, SLC16A2, EIF4A1P4, RCOR1, KLHL26

Low expression (514):
BMPR1B, SAMD13, LRRN1, PIK3R3, FAM91A1, NRTN, VGLL3, HAMP, TMSB4Y, CENPN, PRAG1, BTN3A3, PLEKHH3, URB1-DT, DHRSX, NES, GNA15, PEX19, HBBP1, TMEM263, HLA-DPA1, CMC4, HBG2, SPRR4, ZNF157,
LPIN1, FZD10, ZBTB26, SETD9, KCNJ10, RANGRF, CIROZ, KRT10-AS1, CPNE8, PLCD4, OR10J5, DUSP16, TPGS2, C3AR1, GPX7, HAPLN3, WBP1, TRAM2-AS1, ITGA5, ANKRD52, SPG11, SEMA5B, ARHGAP10, NPHS2, OR2T6,
HBG1, CDH5, CNN3, FASTK, NOL10, ATP5ME, COQ5, TIMP3, MIMS2, NABP2, PCDHB1, GGACT, HBB, CDKN2A, CFAP68, CLCN5, GOLPH3L, PCCA, S100A2, TMEM119, TRIP10, UPK2, GLDC, MAGEB16, OR2T12,
OR8H3, NLRX1, CDCA8, SHC4, FLVCR1-DT, OSM, SYNM, IFI44, AHSP, ESRP1, TIMCC, SAMD9L, ACOT13, PLA2G10, PGA3, HBA1, FOXC2, GCNT3, ROM1, FKBP11, GM2A, HSPA6, PSKH1, SULT1B1, TAFA5,
FGF14-AS2, FBXL7, FLJ32154, KRT39, TMEM123, ANXA1, PABPC4L, ENOSF1, TSPAN12, LCP1, PNP, CMKLR1, ERBIN, MMP2, SPAG8, SMO, BTN3A2, LOC100131785, SELENBP1, PARD3B, MTND4P12, SPATA12, HLA-G, TSLIG1, HMMR,
LILRP2, LILRA1, TOM1L1, SERPINF2, TGFBI, PTPRJ, MATN2, CTSZ, MT1X, HLA-H, MROH5, TNFRSF10B, EPDR1, DEXI, SS18, DDX1, GAREM2, RNF141, NINJ2, METTL21A, ADH1C, LGALS1, EIF2D, LPAR6, CLGN,
HLA-DQB2, OR5L2, FOSB, LOC100288908, MIR9-1HG, NR2C1, NFKB1, PARVG, FUT3, CILP, RANBP10, ATP1A2, PGAP1, ZNF833P, CHEK2, STAG3, CDHR1, SPATA32, PAGE2, PAEP, LOC100129455, MIR99AHG, TPST1, EGR1, PRAM1,
TMEM237, TUBA1B, FOXJ1, LMO2, TFEB, DDAH1, PLEKHA4, CCRL2, EPHX2, MAN1A1, PHOSPHO1, LOC100130264, SLC7A11, FBXL13, BTN3A1, FAM53B, TTR, ROPN1B, PTTG1IP, GPC6, ALG14, PLA2G4E, CRABP2, FHL5, DLX3,
RS1, SLC41A1, EFCAB11, ACADVL, HBA2, ARHGAP42, SLC39A8, RBMS2, CHEK2P2, INPPL1, LAMA1, CHIA, FOXF2, SNX2, CD180, TMTC2, HMCN1, OR8U1, PTGDR, PLEKHF1, EVI5, HRH1, SLC6A13, CKAP2, PADI4,
FITM1, APOC2, RTL5, HMGN5, NUPR1, KIFC1, OR51Q1, YME1L1, FTL, EMP1, WFIKKN1, S100A9, OLFM4, TRIM29, PRKD3, MYBPHL, POLR2A, COL8A1, CCDC80, ZBTB7A, SEPHS1, ACOT11, CIMAP1D, AKAP19, KIF15,
LOC100288798, SLC25A37, DHRS3, SERPINA3, ICAM1, EGFL8, SELENOP, RECK, RPL27A, GRAMD2B, DLX6, HPR, SIDT1, ATP8B4, SUN3, LARP1B, ERBB2, CASTOR1, AGER, GYPC, KLF4, IFI27L2, SGPL1, PLAC9, PPP1R3C,
HKDC1, GPX2, LSM3, EYA1, KRTAP10-10, UTP4, SUCLG2, PDE3B, PRKCH, RFX2, LMAN1, HSBP1, E2F1, LINC00312, CXCL16, QPRT, LOC732272, NXT2, TRMT10A, BAMBI, SLC17A3, NLRC4, CD79A, CLEC18B, IKZF2,
LY75, USP41P, FAM222A, FOXE3, LPIN3, SHC1, FAM124B, SERTAD4-AS1, SFRP4, HEPH, LOC389607, ENTREP1, SPAG5, BDH2, MTAP, APOBEC3G, SLC16A6, PLA1A, CABLES2, MEIS3P1, RFXANK, PLBD1, KANSL1-AS1, GPR143, CUZD1,
ABCA1, BEST1, NLRC3, NANOGP1, CSF2RB, LAMC3, TMEM144, PLEK2, FER1L5, SLC2A8, TAS2R50, MIR4435-2HG, VEGFB, CCDC97, CRYL1, AKAP5, NDUFB3, SPMIP4, SYCE3, FBXL8, SNCG, BSND, IRAK2, FASN, TASL,
ZFP36, ALDH18A1, MRPS31, APOL4, CPA4, IFI27L1, FOXE1, DTX3L, IRAK4, KDELR2, SPRY1, SNX3, PAM, C1orf54, UBTD1, SUPT20HL1, STAB2, TNFSF14, TWSG1, HBM, SLC27A6, ACY3, PDLIM1, PON3, ITPR2,
MNX1-AS1, GARRE1, SLC44A3, CHSY1, APEX2, ALAS2, NDUFS5, INTS8, TMEM243, TUSC2, ARHGAP25, PAQR5, HLA-J, GINS2, GABRE, NIPAL4, LONRF3, KTN1, GGTLC2, PREX2, TFRC, ECSIT, ASS1, MT1A, COL9A1,
ONECUT2, NUTM2F, C1QTNF8, SNTA1, EEIG1, PRKACG, EPB42, CES3, CALD1, MPP4, LYL1, PROK1, HHAT, CEACAM21, KRT1, NUMBL, BMX, HLA-C, SLC22A6, RNF144B, SUGT1P4-STRA6LP-CCDC180, SOX1, NEXN, GPRC5B, ELFN1,
POPDC3, SERPIND1, PLA2G1B, LINC00687, ELOB, ALDH3B2, CYB5R2, ATG7, MSRB1, LTC4S, EGR4, SOX2, ESPL1, STAP2, PILRB, MYO1F, SLC6A16, TSPAN6, ADORA2A-AS1, STK17B, MTSS2, METTL1, RPE65, ARHGAP18, MYO15B,
CIB1, CEP120, FHOD1, PBXIP1, SFRP5, TRIM64B, GIMAP7, SULT1E1, IRF9, CD59, APCDD1, LOC285074, SLC25A39, HSD11B2, TXLNB, LDHB, DNAJC24, AGTRAP, PRPF38A, COX5B, UAP1L1, GPX8, MND1, TBXT, P2RX3,
LMOD1, LOC100507530, ITPRID2, HSD11B1, CIMIP2B, CDCA5, MIR7-3HG, ZNF219, MMP25, PSME2, SLC17A8, RIT1, RSAD2, HBD, GPR108, MRPL36, SLC1A2, KCNK5, FLJ13224, ABCC11, ERBB4, NTS, TSPY1, BUB1, USP24,
SPRY4, ADGRE5, TMTC4, GAFA1, NOSTRIN, CCNJL, KRT81, PDCD4-AS1, SOCS1, LARP1BP1, TRIM38, HLA-E, SMAD3, TSPAN11

Set: inner CP in midlateral extrastriate cortex
